Chryseobacterium indologenes: curated Gene Ontology annotations
Source: UniProt-GOA
Evidence codes: EXP inferred from experiment; ISS sequence or structural similarity

beta-lactamase activity (molecular function, GO:0008800)
- IND-1 (Metallo-beta-lactamase IND-1): enables, EXP PMID:10077836

periplasmic space (cellular component, GO:0042597)
- IND-1: located in, ISS
